Organism: Homo sapiens
Source: Enrichr library DepMap CRISPR GeneDependency CellLines 2023
Set type: genes whose CRISPR knockout reduces the fitness of a cancer cell line
Resource: https://depmap.org/

Genes (359):
H2AC7, SEC62, EDC4, COMMD8, LIG1, ARID2, CALM2, TMEM165, RASA4, CEP135, ACTR5, WDR48, UQCRQ, ARHGAP23, LCE3A, METTL17, NR2C2AP, GOLGA8M, LAIR2, ATP5PO, TXNDC9, DDX1, EIF3L, SYT2, CASC3,
BTAF1, CIP2A, HIGD2A, DYNC1LI1, ZNF284, KRTAP5-3, C17orf58, NME2, PPP2R2A, PRKACA, HUS1, PMVK, TACC3, DNAH5, TGFBR1, KCTD9, DPM2, PYURF, KIFBP, OR1D5, PRPF39, KIF18B, BRAP, SRRD, MEMO1,
FOLH1, HEMK2, KCNA10, CHTOP, NISCH, CRTC1, SLC3A2, WDR73, XYLT2, KIF2C, RNF168, KRT33A, KRTAP5-1, CACNB3, IGF1R, RANBP9, ABHD11, SSR2, DPPA5, KLF5, PEF1, COASY, ANKRD17, EIF4E2, EIF5B,
CNOT7, ALG6, USE1, IQCC, HNRNPA1, EIF3K, ADNP, MIB1, AQP7, ZFX, RAB11FIP4, CYP2A13, PPP6R3, SINHCAF, LARP6, MYBL2, PIGO, STAMBP, DDX31, PRB2, MAEA, IMPDH2, QRICH1, RCOR2, ENO1,
USP1, HOXC5, UGDH, TRAF2, MRPS18B, EPOP, PARL, HES7, UAP1, PHF8, GET1, KRTAP4-3, RASGRP2, DPH5, XRCC1, ARHGEF7, MUC20, SEPSECS, INS, KRTDAP, RDH10, AQP10, ZNRD2, SLX9, CDK8,
UQCC3, JMJD6, CENPF, ZMYND8, GLTP, PRDX2, BIRC6, VTI1B, HNRNPA1L2, PSMG1, EMC1, MT2A, PTP4A1, ZNF322, DNLZ, COX5B, DPY30, NFE2L3, RPL22L1, TAFAZZIN, PITRM1, CDK10, DPH2, TMSB10, MRPS6,
MRPL9, ATXN7L3, PFDN4, SIGLEC11, KRTAP10-9, STX4, VPS9D1, MRPL18, MYL6, RRAGA, SOX9, PMM2, CDCA3, PIK3CA, ZNF469, WDR26, YEATS2, PTBP1, NONO, PPY, TAF13, HEATR6, CHTF8, CCDC137, DEPDC1,
REM1, POLR1G, PDZK1, H2BC10, TRNAU1AP, HECTD1, KIF14, POLR3D, TUBE1, RARS2, MARCHF5, MCMBP, CIRSR, WASHC2C, KIF22, XTBD1, ANKRD49, DOLPP1, TADA2A, CNOT2, EAF1, PARS2, INTS10, GMNN, OLA1,
MRPL40, AKIRIN1, ARHGEF5, EFR3A, MARK2, CHTF18, BRAT1, KLF7, YAP1, TADA3, UBB, COG2, ZNF593, NDE1, H3C4, FOSL1, DYRK1A, YPEL1, CAND1, CTDNEP1, TRIM43, SHLD1, SCNM1, RAD51B, HSPA14,
RAB35, TRMT6, RPP25L, SRSF9, SNRPA, HELZ, WASHC3, GLRX5, RNASEH2C, PDCD5, CUL2, SERINC4, CCDC12, ESCO2, VPS16, MAP1LC3B, REV3L, APC, MRPL51, PRDM10, TWF1, FKBP1A, IFITM2, NRBF2, RPRD1B,
ATP5PF, ZNF417, MZF1, SEPTIN2, SPATA31A7, MED25, CDKN2AIP, SMS, GNAQ, TRIM61, HAPSTR1, KCNC4, TXNRD1, MDM4, EGLN1, CIT, KIF15, JUNB, SLC39A10, ATP5ME, RPIA, RBM5, POLQ, PPME1, SCG5,
PSTK, UCHL5, CKAP2L, TRIM45, ZDHHC20, CPAMD8, ZNF622, SCGB1D1, ATXN10, TMEM242, SERF2, TEDC1, ADRM1, METTL1, DSCC1, RMND5A, CEBPB, NAA35, ERCC4, PSME3, SHC1, IMMT, TUBB4B, VEZT, CEP97,
KMT2D, KATNB1, MRPS7, OR2T2, OST4, PRKRIP1, NRDC, PPM1D, HSPA13, BRD2, ICE2, MRPL28, PIGH, CDK6, IQGAP3, DPM1, STARD7, STN1, XRCC2, NDUFS2, WRN, STXBP3, NUTM2A, CACNB1, DAXX,
MAML2, HSF1, MRPS31, MPRIP, SETD2, MICOS10, UBE2S, SCAF1, DPY19L2, GRHL2, CA5A, MDM2, TEN1, DPH1, SPATA31F1, LGALS7B, TMEM61, PIGY, SAMD4B, TNPO1, VMA21, MRPL58, HMGXB3, UBE2H, RHOA,
SPAG5, UBIAD1, LRRC37A3, ATAD5, LIG3, CCDC74B, IRS2, CYP4F11, FAAP100

Gene list: NCI-H292
